microRNA set: CAAUAUU
Species: Gallus gallus
Database: miEAA, miRBase Seed family mature

microRNAs (1):
- gga-miR-16-2-3p
